Macrophage Chemotaxis (GO:0048246)
Homo sapiens, Enrichr library GO Biological Process 2026

Set type: genes annotated to a Gene Ontology biological process
Resource: http://www.geneontology.org/

Genes (13):
AZU1 CCL2 CCL3 CCL5 CKLF CORO1C CXCL17 EDN2 EDNRB LGALS3 SAA1 SFTPD TAFA4
